GO term: UFM1 activating enzyme activity
Species: Sus scrofa
Database: Gene Ontology annotations
Description: Catalysis of the activation of the small ubiquitin-related modifier UFM1, through the formation of an ATP-dependent high-energy thiolester bond.
Identifier: GO:0071566
Parent terms: is a ubiquitin-like modifier activating enzyme activity
Aspect: molecular function
Evidence codes: IBA biological aspect of ancestor; IEA electronic annotation

Genes annotated directly (1):
- UBA5 (ubiquitin like modifier activating enzyme 5): enables, IBA; IEA
